Gliquidone
Homo sapiens, DSigDB

Evidence: text mining of abstracts

Genes named with it (1):
- CYP2C8 (cytochrome P450 family 2 subfamily C member 8): PMID 23987740, 23987740, 23987740, 23987740, 23987740, 23987740
